# blastocyst development

Organism: Homo sapiens
Source: miEAA, miRPathDB GO Biological process mature

microRNAs (3):
hsa-miR-376c-3p, hsa-miR-101-3p, hsa-miR-140-5p
